# Melanosis

Organism: Rattus norvegicus
Source: Rat Genome Database disease ontology annotations
Evidence codes: ISO sequence orthology

Disorders of increased melanin pigmentation that develop without preceding inflammatory disease.

Genes annotated directly (1):
- Aldh2 (aldehyde dehydrogenase 2 family member): ISO from CTD PMID:30721697

Further genes annotated to more specific terms (38):
- Ahr (aryl hydrocarbon receptor)
- Alms1 (ALMS1, centrosome and basal body associated protein)
- Ambn (ameloblastin)
- Arid1b (AT-rich interaction domain 1B)
- Braf (B-Raf proto-oncogene, serine/threonine kinase)
- Cav1 (caveolin 1)
- Ddx3x (DEAD-box helicase 3, X-linked)
- Deaf1 (DEAF1 transcription factor)
- Defa5 (defensin alpha 5)
- Dscam (DS cell adhesion molecule)
- Epha2 (Eph receptor A2)
- Fat4 (FAT atypical cadherin 4)
- Fgfr2 (fibroblast growth factor receptor 2)
- Fgfr3 (fibroblast growth factor receptor 3)
- Gata4 (GATA binding protein 4)
- Gnas (GNAS complex locus)
- Gnb1 (G protein subunit beta 1)
- Hgf (hepatocyte growth factor)
- Hnf4a (hepatocyte nuclear factor 4, alpha)
- Insr (insulin receptor)
- Itpr1 (inositol 1,4,5-trisphosphate receptor, type 1)
- Lmna (lamin A/C)
- Map2k2 (mitogen activated protein kinase kinase 2)
- Mkks (MKKS centrosomal shuttling protein)
- Nras (NRAS proto-oncogene, GTPase)
- Pdx1 (pancreatic and duodenal homeobox 1)
- Prmt7 (protein arginine methyltransferase 7)
- Pten (phosphatase and tensin homolog)
- Ptpn11 (protein tyrosine phosphatase, non-receptor type 11)
- Raf1 (Raf-1 proto-oncogene, serine/threonine kinase)
- Slc29a3 (solute carrier family 29 member 3)
- Slc2a3 (solute carrier family 2 member 3)
- Stk11 (serine/threonine kinase 11)
- Tbc1d4 (TBC1 domain family, member 4)
- Trio (trio Rho guanine nucleotide exchange factor)
- Trip12 (thyroid hormone receptor interactor 12)
- Wdr19 (WD repeat domain 19)
- Wrn (WRN RecQ like helicase)

Identifier: DOID:9001583
Synonyms: Chloasma; Freckle; Freckles; Melanism; Melasma
Parent terms: is a Hyperpigmentation
Child terms with annotated genes: acanthosis nigricans (28); Lentigo (9); Neurocutaneous Melanosis (1)
